Organism: Mus musculus
Source: Alliance of Genome Resources disease annotations
Evidence codes: IEA electronic annotation

Associated genes (1):
- Pnkp (polynucleotide kinase 3'- phosphatase): implicated via orthology, IEA based on PNKP (Hsa)

Disease: microcephaly, seizures, and developmental delay
A developmental and epileptic encephalopathy characterized by microcephaly, infantile onset of seizures and developmental delay that has material basis in homozygous or compound heterozygous mutation in the PNKP gene on chromosome 19q13.
Identifier: DOID:0080457
Synonyms: DEE10; developmental and epileptic encephalopathy 10; early infantile epileptic encephalopathy 10; EIEE10; MCSZ
Parent terms: is a early infantile epileptic encephalopathy; is a autosomal recessive disease; is a developmental and epileptic encephalopathy; is a microcephaly; is a visual epilepsy; is a Developmental Disabilities
